# CCL11

Organism: Homo sapiens
Source: Harmonizome dataset Pathway Commons Protein-Protein Interactions
Set type: interacting protein
Association: protein-protein associations from low-throughput or high-throughput protein-protein interaction data
Measurement: association by data aggregation

chemokine (C-C motif) ligand 11. This antimicrobial gene is one of several chemokine genes clustered on the q-arm of chromosome 17. Chemokines form a superfamily of secreted proteins involved in immunoregulatory and inflammatory processes. The superfamily is divided into four subfamilies based on the arrangement of the N-terminal cysteine residues of the mature peptide. This chemokine, a member of the CC subfamily, displays chemotactic activity for eosinophils, but not mononuclear cells or neutrophils. This eosinophil-specific chemokine is thought to be involved in eosinophilic inflammatory diseases such as atopic dermatitis, allergic rhinitis, asthma and parasitic infections. [provided by RefSeq, Sep 2014] (NCBI Entrez Gene Database, 6356)

Genes (26):
CALM1, CAMK2A, CCR2, CCR3, CCR5, CSNK1A1, CXCR3, DPP4, FKBP1A, GRK6, MAPK1, MAPK3, NFATC2, NFATC3, NOS3, NUDT3, PPP3CB, PRKCA, PRKCB, PRKCD, PRKCG, PTK2, PTK2B, RASGRP2, SPHK1,
TPI1

Link: http://www.ncbi.nlm.nih.gov/gene/6356
